Organism: Macaca mulatta
Source: Gene Ontology annotations
Aspect: molecular function
Evidence codes: IEA electronic annotation

Genes annotated directly (3):
- SLC1A3 (solute carrier family 1 member 3): enables, IEA
- SLC25A12 (solute carrier family 25 member 12): enables, IEA
- SLC25A13 (solute carrier family 25 member 13): enables, IEA

Further genes annotated to more specific terms (14):
- SLC17A6 (solute carrier family 17 member 6)
- SLC17A7 (solute carrier family 17 member 7)
- SLC17A8 (solute carrier family 17 member 8)
- SLC1A1 (solute carrier family 1 member 1)
- SLC1A2 (solute carrier family 1 member 2)
- SLC1A4 (solute carrier family 1 member 4)
- SLC1A5 (solute carrier family 1 member 5)
- SLC1A6 (solute carrier family 1 member 6)
- SLC1A7 (solute carrier family 1 member 7)
- SLC25A18 (solute carrier family 25 member 18)
- SLC25A22 (solute carrier family 25 member 22)
- SLC38A6 (solute carrier family 38 member 6)
- SLC7A11 (solute carrier family 7 member 11)
- UCP2 (uncoupling protein 2)

GO term: acidic amino acid transmembrane transporter activity
Enables the transfer of acidic amino acids from one side of a membrane to the other. Acidic amino acids have side chains with a negative charge at pH 7.3.
Identifier: GO:0015172
Parent terms: is a amino acid transmembrane transporter activity
Child terms with annotated genes: L-glutamate transmembrane transporter activity (16); L-aspartate transmembrane transporter activity (9)
